CYFIP1
Homo sapiens, miEAA, miRTarBase mature

microRNAs (4):
hsa-miR-155-5p hsa-miR-185-5p hsa-miR-193b-3p hsa-miR-484
